Organism: Homo sapiens
Source: miEAA, miRTarBase mature

microRNAs (18):
- hsa-miR-3688-5p
- hsa-miR-6134
- hsa-miR-4470
- hsa-miR-6739-5p
- hsa-miR-6733-5p
- hsa-miR-4264
- hsa-miR-4668-5p
- hsa-miR-5693
- hsa-miR-676-5p
- hsa-miR-6851-5p
- hsa-miR-4796-3p
- hsa-miR-194-3p
- hsa-miR-3153
- hsa-miR-3689d
- hsa-miR-6865-5p
- hsa-miR-6815-5p
- hsa-miR-7847-3p
- hsa-miR-4797-3p

microRNA set: RAP1GDS1
